Disease: esophageal cancer (part 2 of 3)
Species: Homo sapiens
Database: Rat Genome Database disease ontology annotations
Description: A gastrointestinal system cancer that is located in the esophagus.
Identifier: DOID:5041
Synonyms: esophagus cancer; malignant tumor of esophagus
Parent terms: is a gastrointestinal system cancer; is a Esophageal Neoplasms
Child terms with annotated genes: palmoplantar keratoderma-esophageal carcinoma syndrome (1); esophageal carcinoma (241)
Evidence codes: IAGP association of genotype and phenotype; IDA direct assay; IEP expression pattern; IMP mutant phenotype; ISO sequence orthology

Genes annotated directly, continued:
- ERCC2: IAGP from ClinVar; IAGP from ClinVar PMID:28492532
- ARID1A (AT-rich interaction domain 1A): IAGP from ClinVar; IAGP from ClinVar PMID:25741868
- TRIP11: IAGP from ClinVar PMID:25741868
- FAT1: IAGP from ClinVar; IAGP from ClinVar PMID:25741868
- TFG: IAGP from ClinVar PMID:25741868
- GPX3: treatment, IDA PMID:33292587
- DMD: IAGP from ClinVar; IAGP from ClinVar PMID:25741868
- DICER1 (dicer 1, ribonuclease III): IAGP from ClinVar; IAGP from ClinVar PMID:28492532
- GNPAT: IAGP from ClinVar PMID:25741868
- ZAP70: IAGP from ClinVar PMID:25741868
- DPYD: IAGP from ClinVar PMID:10071185
- AKAP9: IAGP from ClinVar; IAGP from ClinVar PMID:23861362
- SEMA3C (semaphorin 3C): IAGP from ClinVar; IAGP from ClinVar PMID:25741868
- NFKB2: IAGP from ClinVar PMID:24033266
- CARD14: IAGP from ClinVar PMID:25741868
- SMCHD1 (structural maintenance of chromosomes flexible hinge domain containing 1): IAGP from ClinVar; IAGP from ClinVar PMID:25741868
- MXI1: IAGP from ClinVar; ISO PMID:10849326
- TUBGCP4: IAGP from ClinVar PMID:28492532
- MVD: IAGP from ClinVar PMID:25741868
- POC5: IAGP from ClinVar PMID:25642776
- CFAP410: IAGP from ClinVar PMID:25741868
- EVC: IAGP from ClinVar; IAGP from ClinVar PMID:28492532
- HACD1: IAGP from ClinVar PMID:28492532
- UROS: IAGP from ClinVar PMID:25741868
- VWF: IAGP from ClinVar; IAGP from ClinVar PMID:11057846
- POLE: IAGP from ClinVar; IAGP from ClinVar PMID:25741868
- PLEC: IAGP from ClinVar; IAGP from ClinVar PMID:28492532

Genes annotated directly: IAGP from ClinVar (5232):
DQX1, DRC5, RGS1, TRABD, TSLIG1, NUP88, CACNG8, SCTR, TRIM2, PNN, SLC27A5, ZNF699, PHB1, ALOX5, CIMAP1C, CPEB4, MGAM, B4GALT7, GPRC5A, COG3, MMP3, ADAMTS7, CTR9, PDGFRL, EPHA7,
ZDHHC6, EDN3, ACER2, S100A2, ACSM1, DEPDC1B, PDCD10, JAG1, VAV2, SLC2A4RG, SIM2, MPHOSPH9, RPL4, RNLS, RRAS2, MAVS, NR1I2, CADPS2, WDR48, NRXN2, FN1, NME4, RRP15, HECW1, CLDND2,
BMS1, PBX3, NDOR1, KDM5B, TAF1C, PA2G4, NCAPG2, EPS15, PLXNB2, SUMO1, HCN3, MRPS18B, DNAH3, PRKACA, LRRC8E, TMEM51, SUPT6H, GTPBP10, SDAD1, VCL, RAI14, ATXN3, CARD11, FDXR, C2,
COQ7, MYO1G, PORCN, SMCO4, PCGF5, MLPH, GOLGA2, SAP130, EIF1AY, YAP1, TMEM209, GLUD1, PPP2R5C, LAMB1, ADGRG2, KMT2A, AKAP11, UBXN11, PIK3C2A, RARRES2, ZNF70, A2ML1, CHAMP1, SEC11A, IFT88,
CNPPD1, GPAM, NEDD1, C3orf85, AKNAD1, PRMT3, ZNF365, LPIN3, STAT6, CDK12, CIC, GBP4, CHST15, VPS54, TMUB2, C4BPA, CD244, ZNF17, LRRC57, PSD4, NKAIN3, STK39, ZBTB49, SCGN, DLGAP4,
TFRC, ALK, OTUD6B, SLIT3, PACRG, SLC12A8, PERP, RANBP17, RLIG1, C6orf62, COQ9, FMNL2, NECTIN4, ZNF526, DTWD1, SLC66A1, ZNF518B, RNF126, AAK1, TG, RNF11, RBM33, SH2B1, FAN1, TWF2,
HOOK2, EGFL7, MTTP, CDC25B, USP31, MOV10, ARL5B, POLB, MYEF2, LIMA1, NSMCE4A, ADSL, FSTL4, GNAI3, FRS2, SACK1B, CFAP61, CYP1A2, SCLT1, IGF2BP3, TMED1, RAF1, PLXNA1, ST3GAL2, SCAF1,
RAD9A, APEX2, FCGR2C, IMPDH1, ABCA4, FBRSL1, SELENBP1, CUX1, UTP4, POTEA, CHPT1, LNX2, RAD18, NEK4, OTX2-AS1, LINC00668, PTGES2, GBP3, IQCB1, TMEM214, MGMT, ZNFX1, MCF2L2, VWA3B, NR5A2,
TRMT44, WRAP73, MAP1LC3A, PLA2R1, TMEM116, GEMIN5, PTPRJ, CCDC71, RARS1, SYNE2, POP4, PDE4B, AMY2B, PCNX2, PDE10A, SLC28A3, VPS16, ITPR1, CNOT10, IQCE, CBX4, MTMR10, SATB2, LAT2, PRLHR,
EPB41L5, MED23, DIPK1B, PPP1R35, CCDC200, FKBP9, KANK3, DPP4, SPRED1, LRRC43, HS2ST1, CAPG, SEC24C, FHL1, FLII, COL21A1, TMEM219, ATXN7L1, CLEC18B, PI4KA, KIF5A, ZNF638, ZNF454, MACO1, GEMIN2,
CYP2A6, DPEP1, HAUS6, AP4S1, SNRK, LY86, USE1, EXOC5, VPS13C, CENPF, TM2D2, KPNA6, RIMS3, CELF2, EMSY, GNL1, SAFB, ANP32A, CFAP36, MPHOSPH8, DYNC1I2, MMD, KIAA0513, VARS1, LRRIQ1,
PKHD1L1, ZFP41, KIF26A, LSM7, CNEP1R1, LMAN2, PSORS1C1, TACC1, TEP1, CEP162, HTT, SPI1, ANKRD36, HLA-DPB1, CPS1, EPC1, C18orf54, PDGFA, IL17A, EIF4ENIF1, SYMPK, GPATCH1, HACL1, ASPM, BAG3,
NTM, VMP1, RNF7, PLEKHA4, CCDC93, LMO7, TMPRSS7, PSMD3, CNOT6L, ME2, HSPD1, CD163L1, STRIP2, SYNJ1, VPS50, NDUFS1, DHX57, EHD1, SUCO, ZNF585A, GDPD2, DIAPH2, NINL, KRT71, ZFYVE28,
SHF, KRT76, ICE2, LRRFIP1, TCEA2, ADAM33, CEP250, HLA-DQB1, ATP5MJ, SDR16C5, TBC1D16, EED, LRRC28, CEMIP2, SNX27, GSAP, ATP8B4, LRPPRC, FHIP1A, MTBP, SH3PXD2A, MUC1, MTFP1, CTNNB1, KLF3,
CAB39L, SGMS1, TRAPPC10, RAP1A, MPP7, POGLUT3, JCHAIN, SIVA1, TCTN1, CCDC73, PLCB1, KANK1, TGIF1, KRI1, FMN2, MYBBP1A, EPB41L1, FAT3, SIPA1L3, PALD1, CEP68, PRDX1, ZNF236, TEDC1, DNAL4,
RPL18, VWA8, STARD8, LYPD5, MPHOSPH6, TCF7L2, ZGRF1, EXOC6, ITSN1, ZNF431, SLK, UBQLN1, ARAP2, SLC26A6, CAPN9, MYO5A, SORL1, CDC5L, MARCHF8, BRD8, INPP5F, ZEB2, SCD, PARVG, HEATR5A,
TAF5L, DNAH5, KPNA1, THSD7A, VASH2, CHD7, PRIM2, ADGRL3, PARPBP, PCNX1, CACNA1G, RBM26, SERPINA3, AXDND1, DLST, ICOSLG, MCEE, TEX30, PDE1B, CNOT2, ABCA2, AK3, NOL6, TELO2, SGIP1,
MX1, TCTN2, MORN1, ZNF3, PTPN3, RAP1GAP2, MYO1H, SMARCD1, GPR173, SDC3, SMARCA5, ABHD10, SCFD1, WWP2, RHBDL1, MYO18A, APC2, NECTIN2, STX18, UFL1, SLC4A10, CYTH2, HIPK3, LINC02860, ITGA11,
DCTN4, LMF1, ITPR3, TPD52L2, TAOK1, NUP214, NOTCH4, FMR1, KIAA1328, DCC, ABCG2, MTHFD1L, KPNB1, INSIG1, BCKDHA, C11orf40, NONO, USP25, CRISPLD1, SLC6A19, VPS9D1, GOLGA1, SLFN12, AIPL1, MOXD1,
CYP3A4, WSB1, SF3B1, FOXL2NB, PLSCR4, ZNF407, MAP4K5, BUD23, PFKFB4, GNL2, RGSL1, TBL2, MAP9, NOD1, MRPL3, CPEB2, TIAM1, RALGAPA2, KRT86, ACD, TP73, BRCC3, DPP9, KDELR3, ETFBKMT,
USP47, PDE6C, WWC3, ENTHD1, CDH23, MRPL39, PIP4K2A, FHL3, ATAD3B, QTRT1, FANCM, OSBPL7, PKD2, INTS2, SEC13, UBE3C, SORBS2, FTSJ3, PRKAR1B, TUT1, LCOR, PREX2, ZNF839, SERAC1, POM121,
PSMD9, KLB, IL1RAP, DENND2C, FAAH2, GOLGA6B, CYFIP1, DMC1, MEGF6, GREB1, MAD1L1, ELMOD1, ZNF10, ZBTB40, AKAP17A, LINC00940, ABLIM3, NTSR2, HSF2BP, DCDC2B, CHD5, DNTTIP2, CYP4V2, ADCY8, SPPL2B,
STK16, TOGARAM1, SLC6A1, ABCC9, ITGAX, ACSL3, NCKAP1L, ACSS2, CFAP96, GRIN2C, ELMO1, TMEM169, NFKB1, GPBP1L1, ARAP1, PTK2, CACUL1, AFF2, PRKCB, CUL4A, MAN2B2, ANKRD17, GSTA3, FNDC11, SLC44A4,
GLCE, TENT2, HECTD4, DERL1, DCBLD2, SYTL1, LILRB5, NDUFB10, POLA2, EPB41, SELENOS, MEGF11, PJA2, RNF185, ATP6V1A, CDC7, HAUS2, IRF3, AIMP1, AK4, CNOT1, HTRA2, TIAL1, SLC2A3, CFH,
UNK, MEOX1, NCOA3, AGAP5, USF2, EIF3B, TGM4, RAPGEF5, CADM4, QRSL1, MRPL35, ICMT, DBI, ZFP30, LTN1, VAT1, SCYL2, THOC1, FHAD1, CLEC7A, CD27-AS1, MED12, NCKAP5, CELF1, EBF2,
RPN2, NRP1, RSPRY1, RCBTB1, CAMK1G, SH3GL1, CTSB, FNBP1L, RGL3, NUTM1, NIPBL, ARID3B, TEC, CYTH1, PPWD1, EXD3, RASA2, SLC39A11, ADD2, MTMR4, CCDC127, GTF2F1, EXOC3L1, MPZL3, HPS4,
CHM, MAMDC2, RALY, ABCA13, SACS, PCNX3, FBF1, SLC1A7, FNBP1, CST7, ARMC6, ANO1, CCDC172, ZBTB48, DPY19L2, SYCE1L, SPINT4, ODC1, NRF1, G2E3, ATF6, POLR1B, SLC25A27, HLA-DOA, NUP210,
PWWP2B, SLC60A2, DISP1, EXT2, ZNF250, UTP20, AASDH, COL6A6, CTBP1, MEG3, AGPS, PASD1, RETREG2, GPR19, SMAP2, NFATC1, VDAC3, NASP, ANO6, MAP3K6, PXK, KIFC2, TAGLN2, SYTL2, TMEM161A,
GCNT1, C12orf43, THAP1, RGS7, DPP7, MSANTD1, SLC50A1, SLC9C1, PNLDC1, MIX23, CAPRIN1, INPP5K, PTBP2, OCA2, ANKS3, SH3RF2, TOP1, SCYL3, DENND4B, COPS6, COIL, MVB12A, NUCB2, TAF4B, AIFM2,
RREB1, SCRIB, CDK4, JAK1, IFFO2, PSMD5, RPS19, MUC17, TRPC4AP, ETV7, ARRDC3, HDAC7, EIF3A, EXOG, SPINT2, MGRN1, CENPE, EEF2, ANKRD11, SNRNP48, AKR1B1, CAMK2A, ABLIM1, KPNA2, INSC,
ARHGEF26, HP1BP3, SDK2, PCBD2, CMC1, CIRSR, EPHA2, RPS14, LRIG1, WDR19, OPTC, ANAPC4, INTS10, HPSE2, DDX46, LRRTM4, UBE4B, KDM3B, PPP4R4, ODF2, MEP1A, TFEB, STAT4, ARHGAP23, MSX2,
SLC33A2, CCDC18, CD109, PLD1, GPR157, BAIAP2L2, ADGRG6, TMEM269, KCTD19, PADI1, SESTD1, FSCN2, MAP6, PIK3C2B, ANKRD44, ARHGEF4, TRAF1, RUFY3, ST3GAL4, SMG6, PARP9, SLC39A13, PTPRM, CA13, ADCK5,
TFIP11, METTL23, NEIL2, STAB1, CLPTM1L, NCOA4, CYLC2, PLPP7, ABLIM2, MISO1, RRAGC, YIPF5, TSPAN11, CNOT6, CDKN2C, DYRK1B, PLBD2, SLC75A1, KIAA0753, ADD1, TUBB, PIGF, RAP1B, SANBR, NME8,
KHDRBS2, LRRN1, PDE3B, TYRO3, TRMT2B, OTOGL, ZNG1F, FN3KRP, RUNDC1, PPP6R3, DOP1A, NCOA7, ATG7, YIF1B, LAMC1, MROH9, CCDC22, CIP2A, NOL9, PLA2G15, ADGRE1, HDHD2, MLC1, P4HA2, SV2B,
QSER1, PARP3, SMC2, SLC9A6, PDE5A, ARR3, SLC25A1, SGPP2, PDE8A, GNAI1, NAMPT, SENP2, SAFB2, USP8, CPSF3, NLRP2, OXCT1, RYR3, ADGRG4, MIOS, ZNF174, MYOM2, ZNF23, PIGS, KIF23,
MICOS13, SBSN, CHCHD3, SOD1, ABCA8, LENG1, IFNGR2, SLC15A2, RWDD1, MDH2, HYKK, TARS2, CTDP1, LBR, AFMID, NKX2-5, CCDC77, SPNS2, CACNA1B, ALDH1A2, SPAG17, SLC67A1, POLR3H, SEPSECS, DGKG,
PDCD4, CALHM2, KRT3, MUC12, PSMC4, ADSS2, DRC7, ANK3, NYAP1, VRK1, SEC14L5, DGKQ, PTPN23, MGME1, ALDH1A1, ARHGAP28, TPCN2, ISG15, DGAT2, TRDN, ANTXR1, POLDIP3, ZDHHC7, LAMA3, INTS3,
POU2F1, RBL2, STYXL1, CYP20A1, ZNF280D, ABCA10, MEGF10, CCDC144A, ATP6V1C2, TKT, TAF4, ASB18, SOAT2, CDH26, GNB2, PSMA5, MNMIP1, ARHGEF11, TLDC2, TOP2B, PLCB4, MAPKAP1, ACTR6, CSRP2, SMTN,
MGAT4A, CLPX, CDK15, ADRM1, USP19, MEIS1, UTP6, COL27A1, MDH1B, FGD4, ARVCF, STK3, MTRES1, TRIM38, PCYT1A, MLKL, CFI, FBLIM1, TECR, URI1, HERC5, RELA, CEP85L, FARP2, LDLRAD3,
EPHB6, SLC6A16, MED12L, SUDS3, CAPN12, EEF2K, FIP1L1, UBE2C, ACE, FAM174A, DCAF15, ABCA9, AGO3, EPS8, LRRC74B, IQGAP1, IQCC, IFNAR1, CLEC11A, CMC4, NPLOC4, RPAP3, NOTCH3, CD44, HDGFL3,
PSMD1, BPNT2, MYBL2, LRRC27, SERINC3, DHX38, FASTK, JDP2, ASH1L, CLPTM1, MYO18B, UPF3B, TRNP1, DDX55, ILDR1, OTOP3, PDS5A, YEATS4, GLG1, RO60, RABL6, WASHC4, WWC2, ACTR1A, NDFIP2,
HAUS7, THBS4, DZIP1L, CD3D, NFIB, ZNF391, C11orf42, TGFBR1, SYT9, TPP2, SDE2, ZNF266, SYNPO, ALKAL2, LITAF, KCNJ2, GTSF1, DDX18, GDA, SH3PXD2B, CNOT9, NRXN1, ADAMTS18, DNM2, MAP1S,
COMMD4, CAPN2, HR, FBXO11, ATP2C2, ATR, CDH15, CAPNS1, MTF2, GFRAL, POLR1A, LINC01446, AGL, RPL13, H2AZ2, TM7SF2, TMEM63B, SV2A, RMC1, KAT6A, SLC7A8, KIF20A, TSLIG3B, STX6, TECTB,
PSMA3-AS1, GART, MTO1, STX7, ZNF521, PARP10, RECQL5, TAF1D, PTPN13, CDNF, PROX1, POLR3E, DYNC1LI1, KDM8, LMNB2, PDLIM5, COL4A6, TEX2, VLDLR, TOP3B, HEG1, CORO6, C3orf49, TMEM131L, ELP1,
CITED2, CPNE2, FUBP3, DAPP1, SURF2, NLRP13, GAS2, RAP1GDS1, UBE2Q1, MYO7A, QRFPR, LARGE2, CRELD1, HMCN1, CRISPLD2, RBM34, YTHDF2, FANCA, CENPO, RABAC1, BCL9, RPS6KB1, PHTF2, IFI27L2, MAP4K2,
CDH17, ROBO4, ERBB3, TMEM117, DBF4, TDO2, ULK4, NAA16, FBH1, PRKCD, FOXRED1, ORC3, RDX, SH3TC1, TFDP2, PPP1R36, CDC25C, MMP1, DCAKD, ZNF385B, SEC62, C4orf17, PROM1, PACRGL, ZWILCH,
NCR3LG1, BCL2L11, ZNF707, CERK, ZNF316, PTGR1, PREX1, STRN, CHAF1B, PAFAH2, BBS1, OARD1, TTLL6, FCHO2, GLUL, ARHGEF19, CARMIL1, ATF6B, PLCD1, PCSK5, EIF5B, FRMD4A, GPCPD1, GTPBP8, TUBA8,
SGF29, SETD1A, GPR63, SPATA7, SYBU, CLEC4F, EPHA3, NOC4L, COLGALT1, CD6, DMXL1, TMEM44, CACNA1D, PLAGL1, WDR90, SHPRH, FLT1, BIRC6, CRACDL, PLSCR2, PSME3IP1, SP140, IL17RD, NCKAP5L, HSPH1,
NABP1, DHFR2, JHY, TBC1D32, PAX3, DNAJC22, NAA35, MLXIP, MON1B, MLIP, CYFIP2, DKK3, NVL, KLHL14, RARS2, LIMCH1, LRRC45, ROBO2, NQO1, IPO11, NCDN, U2AF1, GPNMB, SH2D5, OGDHL,
MAGT1, CNOT4, NDUFB7, CFAP43, DAB2, TMEM176B, FAF2, RPL23, CBL, AUP1, TIMM9, FBXO46, ARHGAP44, RCN2, CCDC137, SLC22A3, COG6, CKS1B, SAXO6, GABBR1, PLA2G2A, C5, MAST2, CFAP52, EFNA1,
AKAP1, DDX1, ELAC2, IFI16, POLR2F, APPL1, MYOF, C1GALT1, GALC, ESCO1, PRODH, DNTTIP1, UNC5B, MRPL27, PCDH20, GOLGA8A, VPS26A, CPA5, CLSTN2, RGPD8, DGKK, NYAP2, CFAP53, GSDMD, LRCH1,
HEPH, LIPI, PLPPR2, MAPK8, UTRN, MEN1, TOE1, DNAJC27, CDK14, VIPAS39, GOLPH3L, MTMR8, BTC, KRT38, KLC1, VPS13D, LRGUK, RFC4, SP140L, GMPR2, DOCK9, CCDC15, RNGTT, PAPOLA, SH3GL3,
HNRNPA1L2, LDHAL6A, PKP4, AK7, NR2C1, KLF4, DNAAF1, PEMT, SART3, DOCK6, TLCD1, PRMT7, MRPS12, SNAPC2, PTPN4, CERCAM, DNMBP, PLAUR, ARHGEF37, WSCD1, LINC00957, ECE1, TXNDC11, FASTKD1, GSTM2,
P2RX4, LPIN1, KDM6A, ZNF589, NHEJ1, JPH2, RESF1, FAM110B, MBOAT2, PDE9A, WDR49, CYP4F2, GPR108, STXBP2, ZNF155, SLC2A14, TMEM260, DNAJC14, PRADC1, TMED10, MYO1E, CELA2B, MGST2, CTTN, CLASP2,
KLHL1, IL12RB2, RAB44, SMARCA1, ATAD2B, ZNF652, ZNF277, DUOX2, TNFSF15, GOT2, IREB2, COMMD6, TXNRD1, DHRS4, CNBD2, ALG2, ITGB1, SEMA7A, LINC01559, ARHGEF33, RBM43, APRT, HERC4, CACNG6, ARHGAP40,
ATP9A, SLC30A5, GSTO1, SCAF8, MAST4, FANCI, DENND1B, IGFBP7, SPOCD1, PARP4, C1D, GUCA1B, CCNB3, ADGRL2, ZNF225, ABCC5, VPS11, ELOVL6, GOLGB1, TTC12, CLIC1, NETO2, REX1BD, ADCY4, SUZ12,
EPHA8, SYCE3, GSN, MARCHF3, SLC2A9, SH3GLB1, TRAF3, FAM184B, KSR2, PRR14L, CNOT11, ITIH4, SDHC, RAB34, NOVA1, FNIP2, FTCD, GPS1, HSPA4L, CACHD1, MBD1, CMYA5, AFG2B, HCFC2, PHF6,
CSTPP1, LARP4, SNRNP27, PON3, TIMM22, PRAG1, NELFB, ATG16L1, UBL5, TEX14, MAP3K5, SYNRG, LRRC1, CTIF, EMILIN2, NUP42, ZNG1A, CHLSN, PRPF39, GRIP2, PIP4K2C, FBXO48, TMOD3, VMA22, MRE11,
MADD, BMP1, ACOX3, MALL, EXOC4, APP, FCGRT, GRID2IP, ABCB10, CCDC171, SP4, ASL, CD3E, DDHD2, CGN, ABI3BP, MROH8, INTS14, ITGBL1, LRIG3, DSCAML1, NPTX1, WDR33, ATL1, PKD1L2,
MORN2, ZBTB34, FANCC, EPHB2, PER3, TMEM59, SRRM4, HTRA3, SARS1, SLC6A7, CXCL8, SIRT6, B3GLCT, RBBP8NL, RBSN, TYMP, ZNF43, KANSL1L, POP1, NOCT, TLCD3A, TPSG1, CACTIN, TOB1, AKR1E2,
P2RX1, CLK4, HHLA2, NEGR1, PATL2, PLEKHA1, TSHZ2, WDFY3, C11orf65, VTI1A, ACIN1, SLC29A1, ADGRA2, VAMP3, TBX15, SGK1, OLFM1, RBM20, FAM204A, KCNN4, GIGYF1, SRSF11, PCDH1, BLM, RNF207,
CA2, PRRC2B, RMP64, KIFC3, PIF1, EIF3L, TARBP1, UBE2K, FHOD3, SEMA6C, ERAL1, NTRK2, HMGCS1, NT5DC2, UBTD2, FBXL14, PMEL, GOLGA8B, SEMA4C, ELP5, RPS3A, RABEP1, ICE1, PUS10, PKIG,
NET1, NFATC2, INTS12, GCLM, SLC38A6, GTF2E1, PRR25, XG, ANKRD36B, IPO9, CCDC175, TTC31, DPCD, EFR3A, COPG2, USP13, AXL, SH3TC2, CTSF, PROM2, MAP4K1, NEK9, ANKRD18A, TAF6, HIBCH,
LINC02453, DHRS7C, RAB6B, CDC42BPA, WDR7, SHROOM2, RABGEF1, PTPRZ1, SUMF2, TRPM2, MIPOL1, SF3B2, EZR, TACR2, AOX1, PLCB3, PARD3, LINC00324, FAM182B, DNAI7, ZFR, PFAS, NT5C2, COBL, KCNS1,
MMS19, TLN2, ENGASE, BICRA, SLC12A6, SI, PSTPIP2, PPM1M, ALG3, WDR53, PIK3R1, P4HB, STIP1, GCC2, PHLDB2, FBN1, PLXNC1, SBNO2, APBA2, MC2R, LRRC34, HAS1, ZNF512, FARP1, OLFML2A,
TMPRSS6, PIKFYVE, KCNMB3, CASD1, RHEB, NMT2, LTBR, NUMA1, BMAL1, ERLIN2, TDG, GRIP1, CABYR, CAPN5, CDC45, UGP2, MCTP2, ZNF302, SASS6, MYO9A, IL36R, RAB11FIP3, TARM1, ANKRD27, FLJ36000,
PMS1, DLL1, APAF1, PASK, GPAA1, CCNG2, LGI3, BAIAP2L1, ILF2, PPFIA3, RP9, TLR3, SORCS2, SPDYC, RYK, POLR3GL, EMC2, MMP12, TXNDC16, BOD1L1, USP1, ASAP1, CADPS, GNL3, BCAS1,
ZNF461, COL16A1, ITIH2, HGFAC, CNTROB, ANO9, BACE2, AKR1C3, DDX49, MATN3, FMN1, WASHC2C, DENND4C, ROCK2, MYRF, PPP2R2C, LRRC37B, SLFN5, SFXN3, HSP90AA1, NBEAL1, ATP6V0D1, METTL25, ADAR, FBXO4,
NSD2, MGST3, PRNT, CEACAM4, LILRB4, ZNF232, SEC24B, EIF4EBP2, DKK1, ZNF527, CHD8, MYT1, DNHD1, TDRD9, RAC3, POTEE, TMCO6, HPRT1, MYO15B, BBOF1, INTS15, ORC2, IQSEC1, CHD2, HOXA1,
TC2N, ARCN1, SCUBE1, BTBD8, GDF11, SENP1, STAG1, HMGCR, STRIP1, GSTP1, ZSWIM6, SYCP2L, LIFR, STUM, CCL11, LRWD1, CLU, SELENOO, CNTNAP4, LRSAM1, ZBTB7B, HMGN4, SULF1, APBB1IP, KDM4D,
RABIF, VAMP7, ELK4, NOP2, MGA, USP16, INSL3, SEC61A1, IMPACT, RTF1, C19orf18, PRDM5, USP38, MTERF1, NYNRIN, ESRRA, VPS8, IFT25, MCF2L, SBSPON, HERC2, ANLN, KLHL12, STARD3, NOS1,
CRAMP1, MBD3, KIF21A, TAOK3, MST1, ASH2L, LOC100652758, ZNF436, TKFC, SLC67A2, PSMD6, ROBO1, MYO1B, GRM5, PABPC1, EFL1, WASHC2A, INTS6L, LAD1, ANKRD40CL, DENND5B, PCBP4, CRYBG3, OSR1, YBX1,
NOSTRIN, FARSB, SLC49A4, WDR41, SLC25A17, APLF, PPIL2, BMP2K, CYB5R3, CDH24, EXPH5, ATAD5, DHX33, ASPHD2, SMC1B, ECT2L, UBE2B, KCTD2, AGER, SLC7A10, SUSD2, TCAIM, FAM177B, GMIP, FAM135A,
MACROD1, CPNE5, CRIP3, MAP3K10, YEATS2, EXOC2, SSC5D, SCML4, NOL11, COL3A1, LINC00471, STAT2, CACNB2, ADAMTSL3, ZMYM4, DOCK5, TBC1D4, EIF2D, RDH16, CERS4, DNAH10, ZFAT, RSL1D1, ERG, CYP3A43,
DDX12B, C16orf95, PTCHD4, GCAT, FBXO7, ZNF318, ZRANB2, TCEA3, TMEM216, IL11RA, CORIN, SLC19A1, HLA-DRB1, KANSL2, SIX4, FNDC1, KAT14, MIA3, TDRD6, ACYP2, DOCK10, ASCC3, SMARCAL1, HNRNPA2B1, DLX3,
NANOG, SEMA3B, ZNF226, AXIN1, PTPN18, HFM1, QSOX1, SENP5, GABPB1, LRRC41, C5AR2, PSD3, ICA1L, PRKAA1, RNF24, RBM18, EFTUD2, SCAPER, STYX, GABRA3, CYP27C1, BPI, VPS51, DCPS, EDNRB,
KTN1, TXNDC12, TXNRD3, TACC3, IL15, TLE1, TEX9, SSH2, PDE2A, LPCAT1, NAPG, BALR6, ESPN, UBA3, MANEA, IGFL4, AUH, BEND7, SMURF2, WDHD1, BRS3, SHC2, RIF1, URB2, UNC119,
CAMSAP1, DNAH14, SWT1, SPC25, FCSK, HELZ, CDK18, SMARCAD1, TRIP10, MMP21, JAKMIP1, ZNF335, CCM2, SAPCD2, MFN1, PHF21A, PDE3A, FBXO3, PRR35, VCP, PTPRK, NEB, ADPRS, CFAP263, ASGR1,
CMIP, GALNT13, UBR1, PHLDB3, STC1, HLA-A, WNT2B, USP46, SLC35H1, LINC00472, MED16, ABHD17A, KLHL20, TSPOAP1, PDCD5, BLOC1S6, SENP7, ACSL5, KCNQ1, KAT2B, DNAJB1, PMAIP1, PPP2R5B, OGFOD1, SPPL2A,
SPDYE1, SPATS2, FLYWCH1, SFI1, SCN3B, HAS3, ETHE1, MTMR6, ASAP3, PSMD2, RAD9B, RABGGTA, TIMELESS, TET1, DPP8, C16orf54, GLE1, PDLIM2, KRTAP4-1, DYNC2H1, SEM1, EPHB1, TIPIN, AFDN, FGFR1OP2,
LPCAT4, SLC31A1, TMEM14C, C2CD5, MRFAP1, FOXN2, CD99L2, RAB3C, VSIG10, MTA1, L3MBTL1, ZSCAN20, CCDC28A, COL5A3, CELF3, KIF17, KPNA3, FSD2, MAP4K4, ZNF623, LYPD3, ZFYVE16, COMMD9, CCDC146, BDP1,
KIFAP3, DZIP3, GLIS3, CAND2, MKLN1, IGSF9B, NOB1, ALDH1L1, DPEP2, CLCN2, TTF1, DLG4, TSACC, MIB2, OSBPL11, SMIM2, MIA2, HOOK1, IL31RA, GRM4, ITGA2B, DNAH7, EBP, RBM19, NOSIP,
RNF38, TBC1D15, RPRD1B, PRR3, SLC30A2, VPS26B, NPM1, RNF157, BBS9, PHF8, ARHGEF40, TMEM184A, RRP1, PRDX4, TRIM41, UGT2B4, NMBR, SNX13, TGFB1, TLL2, HIP1R, CEACAM18, PTK7, LARS2, CFP,
SNAI3-AS1, CASKIN2, ARID4B, BLTP2, KRT78, ZNF780B, GSDMA, PRKCSH, INPP5B, AQR, RFT1, GUCA1C, NALCN, MARF1, BLTP1, CEP57, EGFR, STX4, AGBL5, CEP350, SLCO2B1, DGCR6L, IL33, PRDM12, SERINC2,
MAP7, GCNT7, PLEKHB2, SLC25A42, ADGRA3, LRRC58, RXRB, ANK2, MED24, SNX2, MYH10, KIF13B, ZC3H18, HEMK2, MACF1, SYCE2, MDN1, QRICH1, NLRP5, MTAP, SCEL, USP49, POU2F2, SLC11A2, GALNT18,
RFC1, UBE2G1, LTBP4, SLC29A2, CHST10, SMPX, MARCHF6, ADAM11, COPS8, ST14, SLFN14, MROH2B, USP20, SULF2, CCNF, ABTB3, CTNNAL1, MYPN, MPG, TEX261, CNKSR1, FBXW8, TMEM40, SLC44A3, WNT5B,
SEPTIN8, WNK2, CARD10, CD96, HTR3C, RPL32, FOCAD, ATP1A2, LOC729737, RPP40, SRPX, IL17RA, KIAA0586, SNX12, CFHR3, CMSS1, LUC7L3, CNTRL, PAIP2, TWIST1, LRRK2, IKZF1, FLOT1, RPL36AL, GLB1L,
TLE4, GOLGA5, XPO6, TMEM132E, BACH1, PCNT, STAP1, PDHX, ULK2, CYP39A1, TAF1B, NUTM2D, PPP1R13L, ANKAR, SMIM7, MUC6, SIGLEC1, RASGRF1, PAXIP1, DGKD, CD2AP, BNIP2, KCNT1, ATP1A4, ACVR2A,
TTC27, USP33, UGGT1, UBN1, RAB13, MAF1, MS4A2, GALNT5, UAP1L1, MRS2, DDX60L, ETF1, PSPN, RNF217, CPE, CINP, NCOR2, TMPRSS11E, ITGAM, SLITRK2, PLXNA3, MRFAP1L1, SNRPA1, SLC1A5, HROB,
NCKAP1, TTYH2, DNAH17, FYB1, MICALL1, PPP2R1B, MSN, TMEM18, HLA-B, AGK, SNX5, ARHGAP42, MIOX, AMOTL1, FOXJ3, FRMD6, FIRRM, ONECUT2, ZNF609, LMO2, NAGA, SRSF3, ABCG1, TNFSF10, CCL4,
ESRP1, NOLC1, SPRR2F, AATF, ZNF14, MTOR, HCFC1, RBM5, CXADR, NSMF, SLC13A5, FANCE, DNER, USP10, SNX29, DENND2D, TESMIN, ACVR2B, ARHGEF7, SPATA2, DCTN2, MCM10, NNT, FAM13A, MATN1,
EIF2S2, ZAN, FYTTD1, DHX37, TICRR, TBL1X, ACTN2, XRN2, SLC7A1, CHRD, PCK1, ITPR2, DLEU2, LINC00303, GPS2, PAN2, PAFAH1B2, BNC2, CLPB, SIN3B, SRPRB, AASS, CSF2RA, ZNF791, PXMP4,
MINDY1, NEXN, PPA2, PTPRD, HEATR1, NUGGC, GABRG3, CIITA, RFX3, COG7, TNPO2, RSU1, USP22, ELP3, DLC1, CEP131, SLC25A14, ITGB7, UACA, ADCY7, RPS2, LONRF1, CAPN15, SPTB, TUBA3C,
LPGAT1, HSDL1, PSG2, PIP5K1A, CASP6, HIP1, PCCA, CD55, CENPT, EML2, ADGRB3, RBL1, ING3, SF3B3, SLC26A11, KCNAB2, NPC1L1, CTRL, ACTB, SASH1, PPME1, SELP, STARD10, ARIH2, TLK1,
CNOT12, NECTIN1, DDX52, FHIP2B, TSGA10, ATAD2, LCN10, UTP18, CD99, ANKK1, DDX60, LASP1, EPB41L4B, VDAC1, RCC2, ZNF682, SVEP1, NDC1, LIMS1, BZW2, ADGRL4, PDE4D, DNAJC21, ZNF768, KCNU1,
ABCF3, REV3L, CRTAC1, C2CD2, LRP8, PRKDC, CUL7, ZIC3, DOT1L, ANKS1B, CDPF1, IL2RG, PGC, RBMS1, CHD1L, PHF2, CCNB1, THBS2, ACOX1, DGKH, PACC1, POTEJ, VPS18, TENT5A, ABCC1,
C1orf185, ZNF184, KLHL17, SPARC, KLHL7, CAPN14, MYO5C, TNK1, PYGO2, GLT1D1, R3HDM4, URB1, MAD2L1BP, ZNF566, VSIG1, HLA-DQA1, ATG9A, HEY1, GPD2, MCM7, NDST1, CHD9, LCMT1, STAP2, TRIM22,
UBXN8, TBC1D9B, ADGRE5, PGLYRP4, EIF4A2, RAPH1, TGS1, CIRBP, HDAC5, WAC, ANO10, DZIP1, HERC1, DNA2, PBDC1, PPFIBP2, ATP13A4, COL15A1, N4BP2, MBNL1, RASAL3, KLHL15, EFCAB7, MLLT6, TTC39C,
ASB1, SMG1, LEFTY2, ACVRL1, PDZD8, CHD1, STX12, SCML2, TMEM201, NLRP9, ZNF562, UNC13B, CD200R1, NFX1, SRSF8, DNAI4, RPL36, BARX1, BRD9, ERCC6, GCKR, KLHDC3, THSD7B, NAA15, CPXM2,
STRBP, XAF1, DNAAF9, CHD4, DTWD2, SNX7, AGO2, NRAP, VAV1, TNS4, FAM228B, FAM20A, ANXA4, PKP3, LAMA4, HAUS8, DDX27, TXNDC9, TTC19, MYH15, RPTOR, PARP1, AGMAT, SLC27A3, DNMT3A,
PRKCH, ZSWIM4, ZMIZ1, ZNF285, POLRMT, SPATS2L, ASTN2, UBA7, SNX25, MKNK2, CRTAM, MIRLET7BHG, ARHGAP18, PEX7, B4GALNT3, NUP133, PPP4R2, CPED1, PIGO, CASP5, LENG8, MYNN, RIOX2, R3HCC1, YIPF3,
SPTBN5, MPP2, ATP6V0A1, IPO4, LRRK1, FECH, SCUBE3, DLGAP1, ARHGAP33, CARF, ADGRF5, LRP2, ALG13, SMPDL3A, NOP14, LAMB4, EIPR1, IL27, SLC23A3, NEU4, NDUFA9, ALPP, RNFT1, CLCN1, C9,
HMGXB3, ZNF324, PCIF1, PTOV1, ABCD4, MFSD2A, LILRB1, AGFG1, CENPH, COPS7B, GNAS, CHCHD2, WWTR1, MAN2A2, DHCR24, ASAH1, ATP6V0E1, NDUFB2-AS1, RPA1, ACAD9, TMEM196, CEP295, TEAD4, UBE2O, F8,
THBS1, PRND, FCN3, GRK4, SLC7A9, PCM1, FAM227A, KRT82, FHDC1, ADAM20, IL13RA1, COL19A1, APBB3, RCL1, NDC80, TMX4, MYO1D, ANAPC1, NOX3, AMBRA1, ANKZF1, TTC8, DDX50, SPTLC2, SIRT5
